dehydrodolichyl diphosphate synthase complex
Homo sapiens, Gene Ontology annotations

A protein complex which is capable of dehydrodolichyl diphosphate synthase activity.

Identifier: GO:1904423
Parent terms: is a polyprenyl diphosphate synthase complex
Aspect: cellular component
Evidence codes: IBA biological aspect of ancestor; IDA direct assay; IEA electronic annotation; IPI physical interaction

Genes annotated directly (2):
- DHDDS (dehydrodolichyl diphosphate synthase subunit): part of, IDA PMID:28842490; IPI PMID:32817466; IBA
- NUS1 (NUS1 dehydrodolichyl diphosphate synthase subunit): part of, IDA PMID:28842490; IPI PMID:32817466; IEA; IBA
